regulation of pheromone response MAPK cascade
Candida albicans SC5314, Gene Ontology annotations

Any process that modulates the frequency, rate or extent of a pheromone response MAPK cascade.

Identifier: GO:0180039
Parent terms: is a regulation of MAPK cascade
Regulates: regulates pheromone response MAPK cascade
Child terms with annotated genes: positive regulation of pheromone response MAPK cascade (3); negative regulation of pheromone response MAPK cascade (1)
Aspect: biological process
Evidence codes: IMP mutant phenotype

Genes annotated directly (1):
- SAP30 (aspartyl protease SAP30): acts upstream of or within, IMP PMID:19675652

Further genes annotated to more specific terms (4):
CPP1 CSC25 CST20 RAS1
